Organism: Rattus norvegicus
Source: miEAA, GO Annotations indirect mature

microRNAs (3):
rno-miR-214-3p, rno-miR-24-3p, rno-miR-1-3p

microRNA set: calcium ion homeostasis (GO:0055074)
